Organism: Canis lupus familiaris
Source: Gene Ontology annotations
Aspect: biological process
Evidence codes: IBA biological aspect of ancestor; IEA electronic annotation

Genes annotated directly (3):
- AGMO (alkylglycerol monooxygenase): involved in, IBA; IEA
- NCEH1 (neutral cholesterol ester hydrolase 1): involved in, IEA
- TMEM86B (transmembrane protein 86B): involved in, IEA

Further genes annotated to more specific terms (7):
- CHPT1 (choline phosphotransferase 1)
- PLA2G7 (phospholipase A2 group VII)
- GNPAT (glyceronephosphate O-acyltransferase)
- AGPS (alkylglycerone phosphate synthase)
- PEDS1
- SELENOI (selenoprotein I)
- LPCAT2 (lysophosphatidylcholine acyltransferase 2)

GO term: ether lipid metabolic process
The chemical reactions and pathways involving ether lipids, lipids that contain (normally) one lipid alcohol in ether linkage to one of the carbon atoms (normally C-1) of glycerol.
Identifier: GO:0046485
Synonyms: ether lipid metabolism
Parent terms: is a lipid metabolic process
Child terms with annotated genes: ether lipid biosynthetic process (6); platelet activating factor metabolic process (3)
